Therapeutic Target Database, clinical trial target

Drugs by highest clinical status
Phase 2/3: VX-210 (inhibitor)


Target: Transforming protein Rho (RHO)
